Organism: Homo sapiens
Source: miEAA, GO Annotations indirect mature

microRNAs (80):
- hsa-miR-1226-3p
- hsa-miR-1228-3p
- hsa-miR-1238-3p
- hsa-miR-1247-3p
- hsa-miR-1253
- hsa-miR-1273h-3p
- hsa-miR-1281
- hsa-miR-1304-3p
- hsa-miR-1307-3p
- hsa-miR-1343-3p
- hsa-miR-139-3p
- hsa-miR-150-5p
- hsa-miR-1976
- hsa-miR-204-5p
- hsa-miR-211-5p
- hsa-miR-2276-3p
- hsa-miR-27b-3p
- hsa-miR-3124-3p
- hsa-miR-3182
- hsa-miR-3199
- hsa-miR-365a-5p
- hsa-miR-365b-5p
- hsa-miR-3678-3p
- hsa-miR-3680-3p
- hsa-miR-377-3p
- hsa-miR-4251
- hsa-miR-4257
- hsa-miR-4258
- hsa-miR-4279
- hsa-miR-4284
- hsa-miR-4287
- hsa-miR-4303
- hsa-miR-4329
- hsa-miR-4438
- hsa-miR-4485-5p
- hsa-miR-450b-5p
- hsa-miR-4638-5p
- hsa-miR-4676-5p
- hsa-miR-4685-3p
- hsa-miR-4691-5p
- hsa-miR-4722-3p
- hsa-miR-4755-5p
- hsa-miR-484
- hsa-miR-493-3p
- hsa-miR-5006-3p
- hsa-miR-5008-5p
- hsa-miR-507
- hsa-miR-5091
- hsa-miR-521
- hsa-miR-557
- hsa-miR-562
- hsa-miR-564
- hsa-miR-5697
- hsa-miR-575
- hsa-miR-623
- hsa-miR-6516-5p
- hsa-miR-670-3p
- hsa-miR-6727-3p
- hsa-miR-6741-3p
- hsa-miR-6742-3p
- hsa-miR-6747-3p
- hsa-miR-6749-3p
- hsa-miR-6761-5p
- hsa-miR-6770-5p
- hsa-miR-6778-3p
- hsa-miR-6780a-3p
- hsa-miR-6783-3p
- hsa-miR-6792-3p
- hsa-miR-6814-5p
- hsa-miR-6832-3p
- hsa-miR-6845-3p
- hsa-miR-6852-5p
- hsa-miR-6881-3p
- hsa-miR-6890-3p
- hsa-miR-7110-3p
- hsa-miR-7111-3p
- hsa-miR-7151-3p
- hsa-miR-8052
- hsa-miR-877-3p
- hsa-miR-939-3p

microRNA set: negative regulation of amino acid transport (GO:0051956)
